GO term: pyruvate fermentation to lactate
Species: Danio rerio
Database: Gene Ontology annotations
Description: The anaerobic chemical reactions and pathways resulting in the breakdown of pyruvate into D-lactate or L-lactate.
Identifier: GO:0019244
Synonyms: lactate anabolism from pyruvate; lactate biosynthetic process from pyruvate; lactate formation from pyruvate; lactate synthesis from pyruvate
Parent terms: is a lactate metabolic process; is a pyruvate fermentation
Aspect: biological process
Evidence codes: IBA biological aspect of ancestor

Genes annotated directly (3):
- ldha (lactate dehydrogenase A4): involved in, IBA
- ldhba (lactate dehydrogenase Ba): involved in, IBA
- ldhbb (lactate dehydrogenase Bb): involved in, IBA
